GOBP_PUTRESCINE_TRANSPORT
Mus musculus, MSigDB 2026.2.Mm, GO biological process

putrescine transport

Exact source: GO:0015847

Members (7):
Atp13a3 Atp13a4 Slc22a1 Slc22a2 Slc45a4 Slc47a1 Slc47a2
